Organism: Homo sapiens
Source: DSigDB
Evidence: ChEMBL activity

Targets (2):
- NQO2 (N-ribosyldihydronicotinamide:quinone dehydrogenase 2)
- NQO1 (NAD(P)H quinone dehydrogenase 1)

Compound: NSC640558
